GO term: protein serine kinase activity
Species: Danio rerio
Database: Gene Ontology annotations
Description: Catalysis of the reactions: ATP + protein serine = ADP + protein serine phosphate.
Identifier: GO:0106310
Synonyms: protein-serine kinase activity
Parent terms: is a protein kinase activity
Aspect: molecular function
Evidence codes: IEA electronic annotation; ISS sequence or structural similarity

Genes annotated directly (1):
- smg1 (SMG1 nonsense mediated mRNA decay associated PI3K related kinase): enables, ISS

Genes annotated directly: enables, IEA (34):
plk4 trioa pbk stk3 pim2 sgk1 melk cdkl1 pskh1 mapk8b bsk146 cdk20 pim3 prkcbb csnk1db rps6kal mastl cdk15 csnk1g1 nek8 pkn2b camk2d1 camk2d2 prkci csnk1da
mapk10 mapk9 map2k6 cdk8 pdik1l tlk1b sik3 dstyk spega

Genes annotated directly: enables, ISS; IEA (9):
alpk2 aurkb cdk9 mapk12a mapk14a mapk14b tlk2 ttk vrk1
